# positive regulation of protein localization to chromosome telomeric region

Organism: Homo sapiens
Source: miEAA, miRPathDB GO Biological process mature

microRNAs (3):
hsa-miR-186-5p, hsa-miR-615-3p, hsa-miR-935
